Organism: Sus scrofa
Source: miEAA, MNDR mature

microRNAs (4):
ssc-miR-127, ssc-miR-145-5p, ssc-miR-204, ssc-miR-21-5p

microRNA set: Acute lung injury
